Tubulointerstitial nephritis
Homo sapiens, Human Phenotype Ontology gene annotations

A form of inflammation of the kidney affecting the interstitium of the kidneys surrounding the tubules.

Identifier: HP:0001970
Synonyms: Interstitial nephritis; Nephritis, Tubulointerstitial
Parent terms: is a Abnormal tubulointerstitial morphology
Child terms with annotated genes: Chronic tubulointerstitial nephritis (2)

Genes with this phenotype in their diseases (23):
- CPT2 (carnitine palmitoyltransferase 2): Carnitine palmitoyl transferase II deficiency, myopathic form (ORPHA:228302, occasional); Carnitine palmitoyl transferase II deficiency, neonatal form (ORPHA:228308, occasional)
- CEP83 (centrosomal protein 83): nephronophthisis 18 (OMIM:615862, 6/6)
- CLCNKB (chloride voltage-gated channel Kb): Gitelman syndrome (ORPHA:358, very rare)
- FOXP3 (forkhead box P3): Immune dysregulation-polyendocrinopathy-enteropathy-X-linked syndrome (ORPHA:37042, occasional)
- MUC1 (mucin 1, cell surface associated): tubulointerstitial kidney disease, autosomal dominant, 2 (OMIM:174000)
- HLA-DRB1 (major histocompatibility complex, class II, DR beta 1): Sarcoidosis (ORPHA:797, occasional)
- MMUT (methylmalonyl-CoA mutase): methylmalonic aciduria due to methylmalonyl-CoA mutase deficiency (OMIM:251000)
- ALMS1 (ALMS1 centrosome and basal body associated protein): Alstrom syndrome (OMIM:203800)
- DPH1 (diphthamide biosynthesis 1): developmental delay with short stature, dysmorphic facial features, and sparse hair 1 (OMIM:616901, 1/8); Craniofacial dysplasia-short stature-ectodermal anomalies-intellectual disability syndrome (ORPHA:459061, occasional)
- IFT54 (intraflagellar transport 54): Senior-Loken syndrome 9 (OMIM:616629, 8/8)
- IFT122 (intraflagellar transport 122): cranioectodermal dysplasia 1 (OMIM:218330)
- SLC30A9 (solute carrier family 30 member 9): psychomotor regression-oculomotor apraxia-movement disorder-nephropathy syndrome (OMIM:617595, 1/1)
- SLC12A3 (solute carrier family 12 member 3): Gitelman syndrome (ORPHA:358, very rare)
- MRPL3 (mitochondrial ribosomal protein L3): combined oxidative phosphorylation defect type 9 (OMIM:614582, 1/1)
- SLC7A7 (solute carrier family 7 member 7): Lysinuric protein intolerance (ORPHA:470, occasional)
- UMOD (uromodulin): familial juvenile hyperuricemic nephropathy type 1 (OMIM:162000, 1/1)
- PUS3 (pseudouridine synthase 3): Severe growth deficiency-strabismus-extensive dermal melanocytosis-intellectual disability syndrome (ORPHA:488627, occasional)
- DPH2 (diphthamide biosynthesis 2): Craniofacial dysplasia-short stature-ectodermal anomalies-intellectual disability syndrome (ORPHA:459061, occasional)
- FOXC2 (forkhead box C2): Lymphedema-distichiasis syndrome (ORPHA:33001, occasional)
- FAN1 (FANCD2 and FANCI associated nuclease 1): karyomegalic interstitial nephritis (OMIM:614817, 9/9)
- BCS1L (BCS1 ubiquinol-cytochrome c reductase complex chaperone): mitochondrial complex III deficiency nuclear type 1 (OMIM:124000)
- BTNL2 (butyrophilin like 2): Sarcoidosis (ORPHA:797, occasional)
- IFT140 (intraflagellar transport 140): Cranioectodermal dysplasia 5 (OMIM:621180, 2/2)

Further genes annotated to more specific terms (2):
- WDR19 (WD repeat domain 19)
- INVS (inversin)
